Organism: Homo sapiens
Source: Harmonizome dataset HMDB Metabolites of Enzymes
Set type: metabolite
Association: protein-metabolite associations by manual literature curation
Measurement: association by literature curation

Genes (34):
LIPG APOA1 LIPC CPT1B LIPE MGLL CES1 DGAT1 PNLIPRP1 PLB1 APOA4 LIPF LIPA CEL MOGAT1 APOB PNLIP MOGAT2 APOC3 CPT1A APOA5 PNPLA4 MTTP LPL DGAT2
CPT2 PNPLA3 CETP P4HB PNLIPRP2 APOE MOGAT3 SLC27A1 CD36

Set: TG(18:1(9Z)/20:3n6/22:2(13Z,16Z))
Link: http://www.hmdb.ca/metabolites/HMDB50071
